microRNA set: TCF7L2
Species: Homo sapiens
Database: miEAA, miRTarBase mature

microRNAs (76):
- hsa-miR-106b-5p
- hsa-miR-8063
- hsa-miR-1305
- hsa-miR-3190-5p
- hsa-miR-539-3p
- hsa-miR-3613-3p
- hsa-miR-373-5p
- hsa-miR-93-5p
- hsa-miR-519c-3p
- hsa-miR-6832-3p
- hsa-miR-616-5p
- hsa-miR-5006-3p
- hsa-miR-204-5p
- hsa-miR-106a-5p
- hsa-miR-324-5p
- hsa-miR-3938
- hsa-miR-891b
- hsa-miR-3685
- hsa-miR-4759
- hsa-miR-384
- hsa-miR-513c-3p
- hsa-miR-4755-5p
- hsa-miR-193a-3p
- hsa-miR-148b-3p
- hsa-miR-4295
- hsa-miR-509-5p
- hsa-miR-519d-3p
- hsa-miR-5193
- hsa-miR-301a-3p
- hsa-miR-651-5p
- hsa-miR-193b-3p
- hsa-miR-20b-5p
- hsa-miR-526b-3p
- hsa-miR-8083
- hsa-miR-200b-3p
- hsa-miR-623
- hsa-miR-892b
- hsa-miR-217-5p
- hsa-miR-3169
- hsa-miR-6768-3p
- hsa-miR-371b-5p
- hsa-miR-485-3p
- hsa-miR-539-5p
- hsa-miR-301b-3p
- hsa-miR-26a-1-3p
- hsa-miR-130b-3p
- hsa-miR-20a-5p
- hsa-miR-3919
- hsa-miR-4717-5p
- hsa-miR-3117-3p
- hsa-miR-519a-3p
- hsa-miR-6807-3p
- hsa-miR-4418
- hsa-miR-4753-5p
- hsa-miR-3666
- hsa-miR-519b-3p
- hsa-miR-3606-3p
- hsa-miR-4435
- hsa-miR-4793-3p
- hsa-miR-130a-3p
- hsa-miR-421
- hsa-miR-509-3-5p
- hsa-miR-7159-5p
- hsa-miR-211-5p
- hsa-miR-1-5p
- hsa-miR-505-3p
- hsa-miR-1298-5p
- hsa-miR-429
- hsa-miR-200c-3p
- hsa-miR-155-3p
- hsa-miR-17-5p
- hsa-miR-8485
- hsa-miR-513a-3p
- hsa-miR-4698
- hsa-miR-454-3p
- hsa-miR-32-3p
